Cell type: Antibody-secreting cell, Salivary gland
Species: Homo sapiens
Database: CellMarker 2.0
Cell Ontology: CL:0000946
Papers: Antigen-driven selection of antibodies against SSA, SSB and the centromere 'complex', including a novel antigen, MIS12 complex, in human salivary glands. Annals of the rheumatic diseases 2019 (PMID 31611218)
Tissue: Salivary gland
Condition: normal

Marker genes (1):
- SDC1 (syndecan 1): reported as CD138; experiment (PMID 31611218)
